Organism: Homo sapiens
Source: Harmonizome dataset Reactome Pathways 2014
Set type: pathway

Genes (47):
- MYC (MYC proto-oncogene, bHLH transcription factor)
- TBL1XR1 (TBL1X/Y related 1)
- TLE2 (TLE family member 2, transcriptional corepressor)
- TLE4 (TLE family member 4, transcriptional corepressor)
- HDAC3 (histone deacetylase 3)
- EP300 (EP300 lysine acetyltransferase)
- HDAC1 (histone deacetylase 1)
- RBX1 (ring-box 1)
- CREBBP (CREB binding lysine acetyltransferase)
- HEY1 (hes related family bHLH transcription factor with YRPW motif 1)
- SKP1 (S-phase kinase associated protein 1)
- HDAC2 (histone deacetylase 2)
- MAMLD1 (mastermind like domain containing 1)
- HDAC5 (histone deacetylase 5)
- HES5 (hes family bHLH transcription factor 5)
- HDAC4 (histone deacetylase 4)
- KAT2B (lysine acetyltransferase 2B)
- RPS27A (ribosomal protein S27a)
- CUL1 (cullin 1)
- HEYL (hes related family bHLH transcription factor with YRPW motif like)
- SNW1 (SNW domain containing 1)
- MAML2 (mastermind like transcriptional coactivator 2)
- UBA52 (ubiquitin A-52 residue ribosomal protein fusion product 1)
- TLE3 (TLE family member 3, transcriptional corepressor)
- NCOR2 (nuclear receptor corepressor 2)
- CCNC (cyclin C)
- HDAC9 (histone deacetylase 9)
- TLE1 (TLE family member 1, transcriptional corepressor)
- FBXW7 (F-box and WD repeat domain containing 7)
- CDK8 (cyclin dependent kinase 8)
- KAT2A (lysine acetyltransferase 2A)
- HDAC10 (histone deacetylase 10)
- NOTCH1 (notch receptor 1)
- HES1 (hes family bHLH transcription factor 1)
- MAML1 (mastermind like transcriptional coactivator 1)
- MAML3 (mastermind like transcriptional coactivator 3)
- UBB (ubiquitin B)
- HDAC7 (histone deacetylase 7)
- HEY2 (hes related family bHLH transcription factor with YRPW motif 2)
- NCOR1 (nuclear receptor corepressor 1)
- TBL1X (transducin beta like 1 X-linked)
- HDAC6 (histone deacetylase 6)
- RBPJ (recombination signal binding protein for immunoglobulin kappa J region)
- HDAC8 (histone deacetylase 8)
- HIF1A (hypoxia inducible factor 1 subunit alpha)
- UBC (ubiquitin C)
- HDAC11 (histone deacetylase 11)

Set: NOTCH1 Intracellular Domain Regulates Transcription
Link: http://www.reactome.org/PathwayBrowser/#/R-HSA-2122947
